Organism: Homo sapiens
Source: DisGeNET, all sources
Class: Disease or Syndrome

Score 0.1 to 0.3 (1):
PLG

Score below 0.1, mostly text-mined (21):
PDXP, CDKN2A, AQP1, AMHR2, AQP8, AQP3, HLA-DQB1, LGALS3, MAP3K3, MKI67, TLR4, EZR, MSLN, TLR9, MIB1, SAV1, MINDY4, WDR20, HIPK1, MIR21, H3P10

Disease: Uterine Cervicitis
UMLS: C0007860
